# ionotropic glutamate receptor signaling pathway

Organism: Mus musculus
Source: Gene Ontology annotations
Aspect: biological process
Evidence codes: IBA biological aspect of ancestor; IDA direct assay; IEA electronic annotation; IMP mutant phenotype; ISO sequence orthology; ISS sequence or structural similarity

The series of molecular signals initiated by glutamate binding to a glutamate receptor on the surface of the target cell, followed by the movement of ions through a channel in the receptor complex, and ending with the regulation of a downstream cellular process, e.g. transcription.

Genes annotated directly (12):
- Cdk5r1 (cyclin dependent kinase 5, regulatory subunit 1): involved in, ISS; ISO
- Grin2d (glutamate receptor, ionotropic, NMDA2D (epsilon 4)): involved in, ISO; IEA
- Ptk2b (PTK2 protein tyrosine kinase 2 beta): involved in, ISS; ISO
- Atp1a3 (ATPase, Na+/K+ transporting, alpha 3 polypeptide): acts upstream of or within, IMP PMID:17234593
- Cpeb4 (cytoplasmic polyadenylation element binding protein 4): involved in, ISS; ISO
- Cln3 (CLN3 lysosomal/endosomal transmembrane protein, battenin): acts upstream of or within, IMP (occurs in granule cell; occurs in cerebellum) PMID:16483786
- Grin1 (glutamate receptor, ionotropic, NMDA1 (zeta 1)): acts upstream of or within, IDA PMID:16025111 | involved in, IBA; ISO; ISS; IEA
- Grin3a (glutamate receptor ionotropic, NMDA3A): involved in, IBA; ISO
- Grin2b (glutamate receptor, ionotropic, NMDA2B (epsilon 2)): involved in, ISO; ISS
- Grin3b (glutamate receptor, ionotropic, NMDA3B): involved in, IBA; ISO
- App (amyloid beta precursor protein): acts upstream of or within, IMP PMID:16025111
- Grin2a (glutamate receptor, ionotropic, NMDA2A (epsilon 1)): involved in, ISO; ISS

Genes annotated directly: involved in, ISO (4):
- Gria2 (glutamate receptor, ionotropic, AMPA2 (alpha 2))
- Grik1 (glutamate receptor, ionotropic, kainate 1)
- Camk2a (calcium/calmodulin-dependent protein kinase II alpha)
- Grin2c (glutamate receptor, ionotropic, NMDA2C (epsilon 3))

Genes annotated directly: involved in, IEA (9):
Gria4 Gria1 Grid1 Grik4 Grik3 Grid2 Gria3 Grik5 Grik2

Complexes and other annotated entities (1):
- NMDA receptor complex, GluN1-GluN2A-GluN2B: involved in, ISS

Further genes annotated to more specific terms (9):
- Adrb2 (adrenergic receptor, beta 2)
- Dlg4 (discs large MAGUK scaffold protein 4)
- Gm527 (predicted gene 527)
- Mef2c (myocyte enhancer factor 2C)
- Nlgn1 (neuroligin 1)
- Nrxn1 (neurexin I)
- Plp1 (proteolipid protein (myelin) 1)
- Rasd1 (RAS, dexamethasone-induced 1)
- Shank1 (SH3 and multiple ankyrin repeat domains 1)

Identifier: GO:0035235
Synonyms: ionotropic glutamate receptor signalling pathway
Parent terms: is a glutamate receptor signaling pathway; is a ligand-gated ion channel signaling pathway
Child terms with annotated genes: NMDA selective glutamate receptor signaling pathway (6); AMPA selective glutamate receptor signaling pathway (6)
